Organism: Homo sapiens
Source: Enrichr library BioPlanet 2019
Set type: genes taking part in a curated pathway
Resource: https://tripod.nih.gov/bioplanet/

Genes (432):
AAAS, ABCA10, ABCA12, ABCA2, ABCA3, ABCA4, ABCA6, ABCA7, ABCA8, ABCA9, ABCB1, ABCB10, ABCB5, ABCB6, ABCB7, ABCB8, ABCC1, ABCC10, ABCC11, ABCC2, ABCC3, ABCC4, ABCC5, ABCC6, ABCC8,
ABCC9, ABCD1, ABCD2, ABCD3, ABCG1, ABCG2, ABCG4, ABCG5, ABCG8, ADCY1, ADCY2, ADCY3, ADCY4, ADCY5, ADCY6, ADCY7, ADCY8, ADCY9, ALB, APOA1, AQP1, AQP10, AQP2, AQP3, AQP4,
AQP5, AQP6, AQP7, AQP8, AQP9, ARHGEF9, ATP10A, ATP10B, ATP10D, ATP11A, ATP11B, ATP11C, ATP12A, ATP1A1, ATP1A2, ATP1A3, ATP1A4, ATP1B1, ATP1B2, ATP1B3, ATP2A1, ATP2A2, ATP2A3, ATP2B1, ATP2B2,
ATP2B3, ATP2B4, ATP2C1, ATP2C2, ATP4A, ATP4B, ATP6V0A1, ATP6V0A2, ATP6V0A4, ATP6V0B, ATP6V0C, ATP6V0D1, ATP6V0D2, ATP6V0E1, ATP6V0E2, ATP6V1A, ATP6V1B1, ATP6V1B2, ATP6V1C1, ATP6V1C2, ATP6V1D, ATP6V1E1, ATP6V1E2, ATP6V1F, ATP6V1G1,
ATP6V1G2, ATP6V1G3, ATP6V1H, ATP7A, ATP7B, ATP8A1, ATP8A2, ATP8B1, ATP8B2, ATP8B3, ATP8B4, ATP9A, ATP9B, AVP, AVPR2, CFTR, CP, CYBRD1, FLVCR1, FTH1, FTL, FXYD2, G6PC1, G6PC2, G6PC3,
GABRA1, GABRA2, GABRA3, GABRA4, GABRA5, GABRA6, GABRB1, GABRB2, GABRB3, GABRG2, GABRG3, GABRR1, GABRR2, GABRR3, GCK, GCKR, GLRA1, GLRA2, GLRA3, GLRA4, GLRB, GNAS, GNB1, GNB2, GNB3,
GNB4, GNB5, GNG10, GNG11, GNG12, GNG13, GNG2, GNG3, GNG4, GNG5, GNG7, GNG8, GNGT1, GNGT2, HEPH, HK1, HK2, HK3, HMOX1, HMOX2, HTR3A, HTR3B, HTR3C, HTR3D, HTR3E,
MCOLN1, MIP, MYO5B, NUP107, NUP133, NUP153, NUP155, NUP160, NUP188, NUP205, NUP210, NUP214, NUP35, NUP37, NUP42, NUP43, NUP50, NUP54, NUP58, NUP62, NUP85, NUP88, NUP93, NUP98, PEX19,
PEX3, POM121, PRKACA, PRKACB, PRKACG, PRKAR1A, PRKAR1B, PRKAR2A, PRKAR2B, RAB11A, RAB11FIP2, RAE1, RANBP2, RHAG, RHBG, RHCG, SEH1L, SLC10A6, SLC11A1, SLC11A2, SLC12A1, SLC12A2, SLC12A3, SLC12A4, SLC12A5,
SLC12A6, SLC12A7, SLC13A1, SLC13A2, SLC13A3, SLC13A4, SLC13A5, SLC14A1, SLC14A2, SLC15A1, SLC15A2, SLC15A3, SLC15A4, SLC16A1, SLC16A10, SLC16A3, SLC16A7, SLC16A8, SLC17A1, SLC17A5, SLC17A6, SLC17A7, SLC17A8, SLC18A1, SLC18A2,
SLC1A1, SLC1A2, SLC1A3, SLC1A4, SLC1A5, SLC1A6, SLC1A7, SLC20A1, SLC20A2, SLC22A1, SLC22A11, SLC22A12, SLC22A15, SLC22A16, SLC22A2, SLC22A3, SLC22A4, SLC22A5, SLC22A6, SLC22A7, SLC22A8, SLC24A1, SLC24A2, SLC24A3, SLC24A4,
SLC24A5, SLC25A10, SLC26A1, SLC26A2, SLC26A3, SLC26A4, SLC26A6, SLC26A7, SLC26A9, SLC27A1, SLC27A4, SLC27A6, SLC28A1, SLC28A2, SLC28A3, SLC29A1, SLC29A2, SLC29A3, SLC29A4, SLC2A1, SLC2A10, SLC2A11, SLC2A12, SLC2A13, SLC2A2,
SLC2A3, SLC2A4, SLC2A5, SLC2A6, SLC2A7, SLC2A8, SLC2A9, SLC30A1, SLC30A2, SLC30A3, SLC30A5, SLC30A6, SLC30A7, SLC30A8, SLC31A1, SLC32A1, SLC33A1, SLC34A1, SLC34A2, SLC34A3, SLC35A1, SLC35A2, SLC35A3, SLC35B2, SLC35B4,
SLC35C1, SLC35D1, SLC35D2, SLC36A1, SLC36A2, SLC37A4, SLC38A1, SLC38A2, SLC38A3, SLC38A4, SLC38A5, SLC39A1, SLC39A10, SLC39A14, SLC39A2, SLC39A3, SLC39A4, SLC39A5, SLC39A6, SLC39A7, SLC39A8, SLC3A1, SLC3A2, SLC40A1, SLC41A1,
SLC41A2, SLC43A1, SLC43A2, SLC44A1, SLC44A2, SLC44A3, SLC44A4, SLC44A5, SLC46A1, SLC47A1, SLC47A2, SLC4A1, SLC4A10, SLC4A2, SLC4A3, SLC4A4, SLC4A5, SLC4A7, SLC4A8, SLC4A9, SLC5A1, SLC5A11, SLC5A2, SLC5A3, SLC5A5,
SLC5A6, SLC5A7, SLC5A8, SLC5A9, SLC67A1, SLC6A1, SLC6A11, SLC6A12, SLC6A13, SLC6A14, SLC6A15, SLC6A18, SLC6A19, SLC6A2, SLC6A20, SLC6A3, SLC6A5, SLC6A6, SLC6A7, SLC6A9, SLC7A1, SLC7A10, SLC7A11, SLC7A2, SLC7A3,
SLC7A5, SLC7A6, SLC7A7, SLC7A8, SLC7A9, SLC8A1, SLC8A2, SLC8A3, SLC8B1, SLC9A1, SLC9A2, SLC9A3, SLC9A4, SLC9A5, SLC9A6, SLC9A7, SLC9A8, SLC9A9, SLCO1A2, SLCO1B1, SLCO1B3, SLCO1C1, SLCO2A1, SLCO2B1, SLCO3A1,
SLCO4A1, SLCO4C1, STEAP3, TCIRG1, TF, TFRC, TPR

Set: Transmembrane transport of small molecules
